# positive regulation of protein deacetylation

Organism: Homo sapiens
Source: Harmonizome dataset GO Biological Process Annotations 2023
Set type: biological process
Association: gene-biological process associations from curated gene annotations
Measurement: association by literature curation

Any process that increases the rate, frequency, or extent of protein deacetylation, the removal of an acetyl group from a protein amino acid. An acetyl group is CH3CO-, derived from acetic [ethanoic] acid. (Gene Ontology, GO_0090312)

Genes (14):
FNTA, BAZ2A, SUV39H1, NIPBL, APLNR, RRP8, NNMT, SMARCA5, ING2, CTBP1, DYRK1A, BRMS1, IFNG, SIRT1

Link: http://amigo.geneontology.org/amigo/term/GO_0090312
